Cell type: Eosinophil, Stomach, Gastric Cancer
Species: Homo sapiens
Database: CellMarker 2.0
Cell Ontology: CL:0000771
Papers: Immune Landscape of Gastric Carcinoma Tumor Microenvironment Identifies a Peritoneal Relapse Relevant Immune Signature. Frontiers in immunology 2021 (PMID 34054812)
Tissue: Stomach
Condition: Gastric Cancer

Marker genes (30):
- ABHD2 (abhydrolase domain containing 2, acylglycerol lipase): experiment (PMID 34054812)
- ACACB (acetyl-CoA carboxylase beta): experiment (PMID 34054812)
- ADGRE1 (adhesion G protein-coupled receptor E1): reported as EMR1; experiment (PMID 34054812)
- CAT (catalase): experiment (PMID 34054812)
- CCR3 (C-C motif chemokine receptor 3): experiment (PMID 34054812)
- CD101 (CD101 molecule): reported as IGSF2; experiment (PMID 34054812)
- CLC (Charcot-Leyden crystal galectin): experiment (PMID 34054812)
- CYSLTR2 (cysteinyl leukotriene receptor 2): experiment (PMID 34054812)
- GALC (galactosylceramidase): experiment (PMID 34054812)
- H1-2 (H1.2 linker histone, cluster member): reported as HIST1H1C; experiment (PMID 34054812)
- HES1 (hes family bHLH transcription factor 1): experiment (PMID 34054812)
- HRH4 (histamine receptor H4): experiment (PMID 34054812)
- IL5RA (interleukin 5 receptor subunit alpha): experiment (PMID 34054812)
- KBTBD11 (kelch repeat and BTB domain containing 11): experiment (PMID 34054812)
- KCNH2 (potassium voltage-gated channel subfamily H member 2): experiment (PMID 34054812)
- LRP5L (LDL receptor related protein 5 like (pseudogene)): experiment (PMID 34054812)
- MYO15B (myosin XVB): experiment (PMID 34054812)
- PTGDR2 (prostaglandin D2 receptor 2): reported as GPR44; experiment (PMID 34054812)
- RCOR3 (REST corepressor 3): experiment (PMID 34054812)
- RNASE2 (ribonuclease A family member 2): experiment (PMID 34054812)
- RRP12 (ribosomal RNA processing 12 homolog): experiment (PMID 34054812)
- SIAH1 (siah E3 ubiquitin protein ligase 1): experiment (PMID 34054812)
- SMPD3 (sphingomyelin phosphodiesterase 3): experiment (PMID 34054812)
- SYNJ1 (synaptojanin 1): experiment (PMID 34054812)
- TGIF1 (TGFB induced factor homeobox 1): experiment (PMID 34054812)
- THBS1 (thrombospondin 1): experiment (PMID 34054812)
- THBS4 (thrombospondin 4): experiment (PMID 34054812)
- TIPARP (TCDD inducible poly(ADP-ribose) polymerase): experiment (PMID 34054812)
- TKTL1 (transketolase like 1): experiment (PMID 34054812)
- TRMO (tRNA methyltransferase O): reported as C9orf156; experiment (PMID 34054812)
